# MYB27 (AT3G53200) (part 1 of 2)

Organism: Arabidopsis thaliana
Source: AGRIS AtRegNet

DAP-seq targets, PMID 27203113 (2927):
4CL3, 5PTASE11, 5PTase12, AAE13, AAE15, AAE16, AAE2, AAP1, AAP3, AAP4, AAP7, AAP8, AAS, ABA1, ABA4, ABCA2, ABCB17, ABCB21, ABCB24, ABCB9, ABCC13, ABCG18, ABCG28, ABCG33, ABCI8,
ABF1, ABF3, ABI3, ACA11, ACA7, ACBP6, ACC1, ACHT5, ACLA-2, ACR7, ACS2, ACS6, ACS7, ACS8, ACT8, ADK1, ADL6, ADPG1, ADS4, AE7, AGD2, AGL12, AGL26, AGL36, AGL39,
AGL46, AGL49, AGL8, AGL81, AGL91, AGL94, AGO1, AGO7, AGP13, AGP2, AGP24, AGP4, AHBP-1B, AHP3, AIF1, AILP1, AKR2B, ALA2, ALATS, ALDH3H1, ALE1, ALG10, ALMT1, ALPHA-SNAP1, ANAC026,
ANAC087, ANNAT4, AOC4, AOP3, AOX1B, APA1, APR1, APY1, ARA4, ARABIDILLO-1, ARF1, ARF16, ARF19, ARI5, ARP4A, arpc2b, ARPC3, ARR4, ARR9, ArRABA1h, ARSK1, ASF1B, ASHH1, ASML2, ASP4,
AST91, AT-HF, AT-HSFA5, AT1G01310, AT1G01570, AT1G01660, AT1G01930, AT1G02110, AT1G02360, AT1G02460, AT1G02870, AT1G03210, AT1G03220, AT1G03545, AT1G03640, AT1G03830, AT1G04700, AT1G04780, AT1G05040, AT1G05170, AT1G05270, AT1G05370, AT1G05450, AT1G05970, AT1G06100,
AT1G06550, AT1G06630, AT1G06640, AT1G06645, AT1G06650, AT1G06790, AT1G07080, AT1G07280, AT1G07450, AT1G07520, AT1G07705, AT1G08035, AT1G08610, AT1G08790, AT1G08890, AT1G09110, AT1G09360, AT1G09400, AT1G09980, AT1G10140, AT1G10410, AT1G10417, AT1G10440, AT1G10747, AT1G10750,
AT1G10800, AT1G11060, AT1G11090, AT1G11330, AT1G11370, AT1G11660, AT1G11850, AT1G11925, AT1G12000, AT1G12064, AT1G12130, AT1G12244, AT1G12310, AT1G12330, AT1G12411, AT1G12440, AT1G12460, AT1G12730, AT1G12810, AT1G12850, AT1G13130, AT1G13940, AT1G14040, AT1G14460, AT1G14560,
AT1G14600, AT1G14650, AT1G14688, AT1G15002, AT1G15030, AT1G15290, AT1G15490, AT1G15670, AT1G15730, AT1G17030, AT1G17277, AT1G17350, AT1G17450, AT1G17830, AT1G18240, AT1G18265, AT1G18290, AT1G18410, AT1G18486, AT1G19030, AT1G19160, AT1G19230, AT1G19310, AT1G19485, AT1G19840,
AT1G19980, AT1G20500, AT1G20540, AT1G20795, AT1G20823, AT1G20990, AT1G21080, AT1G21090, AT1G21300, AT1G21470, AT1G21530, AT1G21550, AT1G21770, AT1G21810, AT1G22180, AT1G22290, AT1G22330, AT1G22410, AT1G22470, AT1G22490, AT1G22540, AT1G22630, AT1G23074, AT1G23100, AT1G23160,
AT1G23350, AT1G23390, AT1G23500, AT1G23560, AT1G23650, AT1G23724, AT1G23950, AT1G24148, AT1G24530, AT1G24657, AT1G25275, AT1G26640, AT1G26730, AT1G26762, AT1G27100, AT1G27200, AT1G27220, AT1G27490, AT1G27990, AT1G28120, AT1G28135, AT1G28180, AT1G28323, AT1G28570, AT1G28590,
AT1G28600, AT1G28640, AT1G28650, AT1G28660, AT1G29070, AT1G29110, AT1G29630, AT1G29740, AT1G30080, AT1G30090, AT1G30200, AT1G30260, AT1G30430, AT1G30660, AT1G30750, AT1G30757, AT1G30780, AT1G30790, AT1G30920, AT1G30925, AT1G31030, AT1G31050, AT1G31072, AT1G31130, AT1G31310,
AT1G31319, AT1G31490, AT1G31550, AT1G31780, AT1G31983, AT1G31990, AT1G32090, AT1G32190, AT1G32280, AT1G32460, AT1G32670, AT1G32860, AT1G32910, AT1G32928, AT1G33010, AT1G33230, AT1G33320, AT1G33440, AT1G33550, AT1G33570, AT1G33607, AT1G33780, AT1G34040, AT1G34360, AT1G34420,
AT1G35186, AT1G35220, AT1G35333, AT1G35735, AT1G35780, AT1G35890, AT1G35900, AT1G36060, AT1G36070, AT1G36210, AT1G36250, AT1G36420, AT1G36970, AT1G37012, AT1G37037, AT1G38140, AT1G42120, AT1G42390, AT1G42440, AT1G42490, AT1G43030, AT1G43320, AT1G43387, AT1G43765, AT1G43860,
AT1G44224, AT1G44760, AT1G44970, AT1G45231, AT1G45688, AT1G46120, AT1G47330, AT1G47780, AT1G47860, AT1G47940, AT1G48280, AT1G48325, AT1G48340, AT1G48570, AT1G48610, AT1G48680, AT1G48745, AT1G49200, AT1G49260, AT1G49470, AT1G49740, AT1G49800, AT1G50140, AT1G50220, AT1G50400,
AT1G50620, AT1G50732, AT1G50970, AT1G51035, AT1G51175, AT1G51230, AT1G51250, AT1G51310, AT1G51320, AT1G51400, AT1G51410, AT1G51745, AT1G51840, AT1G51870, AT1G52130, AT1G52140, AT1G52180, AT1G52347, AT1G52415, AT1G52470, AT1G52600, AT1G52780, AT1G52820, AT1G53050, AT1G53100,
AT1G53325, AT1G53430, AT1G53600, AT1G53930, AT1G54260, AT1G54550, AT1G54610, AT1G54775, AT1G55040, AT1G55070, AT1G55221, AT1G55260, AT1G55615, AT1G56060, AT1G56385, AT1G56400, AT1G56480, AT1G56490, AT1G56710, AT1G57690, AT1G57790, AT1G57906, AT1G58037, AT1G58040, AT1G58242,
AT1G58460, AT1G58590, AT1G59453, AT1G59725, AT1G59950, AT1G60095, AT1G60640, AT1G60900, AT1G61060, AT1G61190, AT1G61350, AT1G61370, AT1G61650, AT1G61667, AT1G61685, AT1G61740, AT1G61790, AT1G61920, AT1G61930, AT1G62150, AT1G62240, AT1G62301, AT1G62310, AT1G62350, AT1G62410,
AT1G62660, AT1G63295, AT1G63300, AT1G63470, AT1G63550, AT1G63580, AT1G63840, AT1G63980, AT1G64235, AT1G64270, AT1G64330, AT1G64370, AT1G64385, AT1G64610, AT1G64620, AT1G64870, AT1G65550, AT1G65642, AT1G65720, AT1G65810, AT1G65830, AT1G65875, AT1G65920, AT1G65985, AT1G66020,
AT1G66110, AT1G66130, AT1G66210, AT1G66475, AT1G66540, AT1G67025, AT1G67120, AT1G67130, AT1G67250, AT1G67340, AT1G67350, AT1G67430, AT1G67700, AT1G68030, AT1G68110, AT1G68238, AT1G68360, AT1G68410, AT1G68470, AT1G68490, AT1G68710, AT1G69000, AT1G69030, AT1G69060, AT1G69252,
AT1G69460, AT1G69526, AT1G69570, AT1G69572, AT1G69990, AT1G70100, AT1G70380, AT1G70600, AT1G70780, AT1G70782, AT1G70900, AT1G71000, AT1G71110, AT1G71280, AT1G71710, AT1G71810, AT1G71870, AT1G72010, AT1G72070, AT1G72240, AT1G72250, AT1G72410, AT1G72420, AT1G72430, AT1G72460,
AT1G72500, AT1G72510, AT1G72580, AT1G72690, AT1G73066, AT1G73180, AT1G73210, AT1G73340, AT1G73350, AT1G73430, AT1G73530, AT1G73600, AT1G73760, AT1G74448, AT1G74820, AT1G75290, AT1G75388, AT1G75530, AT1G75550, AT1G75560, AT1G75580, AT1G75600, AT1G75970, AT1G76065, AT1G76270,
AT1G76550, AT1G76590, AT1G76880, AT1G76940, AT1G76965, AT1G77131, AT1G77600, AT1G77670, AT1G77840, AT1G78110, AT1G78880, AT1G78882, AT1G78890, AT1G78922, AT1G79130, AT1G79150, AT1G79170, AT1G79640, AT1G79710, AT1G80120, AT1G80130, AT1G80510, AT1G80520, AT1G80530, AT1G80870,
AT2G01010, AT2G01023, AT2G01580, AT2G01818, AT2G02550, AT2G02620, AT2G02835, AT2G03240, AT2G03330, AT2G03490, AT2G03913, AT2G03955, AT2G03980, AT2G04047, AT2G04080, AT2G04200, AT2G04280, AT2G04495, AT2G04590, AT2G04710, AT2G05020, AT2G05340, AT2G05420, AT2G05490, AT2G05670,
AT2G05800, AT2G05830, AT2G05915, AT2G06020, AT2G06025, AT2G06125, AT2G06285, AT2G06830, AT2G06840, AT2G06922, AT2G06930, AT2G07220, AT2G07360, AT2G07395, AT2G07420, AT2G07687, AT2G08986, AT2G09830, AT2G10020, AT2G10160, AT2G10253, AT2G10537, AT2G10605, AT2G10710, AT2G10830,
AT2G10960, AT2G11010, AT2G11330, AT2G11462, AT2G11640, AT2G11670, AT2G12025, AT2G12290, AT2G12475, AT2G12660, AT2G13190, AT2G13410, AT2G13420, AT2G13470, AT2G13980, AT2G14045, AT2G14290, AT2G14450, AT2G14690, AT2G14860, AT2G15045, AT2G15250, AT2G15555, AT2G15860, AT2G16080,
AT2G16225, AT2G16490, AT2G16595, AT2G16730, AT2G16840, AT2G16895, AT2G16980, AT2G17055, AT2G17490, AT2G17590, AT2G17670, AT2G17810, AT2G17830, AT2G18150, AT2G18162, AT2G18196, AT2G18323, AT2G18530, AT2G18540, AT2G18560, AT2G18600, AT2G18630, AT2G18740, AT2G19080, AT2G19180,
AT2G19200, AT2G19210, AT2G19300, AT2G19360, AT2G19385, AT2G19893, AT2G20030, AT2G20150, AT2G20298, AT2G20330, AT2G20921, AT2G21120, AT2G21185, AT2G21420, AT2G21430, AT2G21630, AT2G22220, AT2G22335, AT2G22345, AT2G22380, AT2G22660, AT2G22720, AT2G22760, AT2G22802, AT2G22805,
AT2G22880, AT2G22942, AT2G23360, AT2G23450, AT2G23540, AT2G23820, AT2G23900, AT2G23960, AT2G23985, AT2G24130, AT2G24140, AT2G24160, AT2G24240, AT2G24530, AT2G24580, AT2G24625, AT2G24650, AT2G24761, AT2G24834, AT2G25185, AT2G25312, AT2G25420, AT2G25510, AT2G25670, AT2G26090,
AT2G26100, AT2G26340, AT2G26695, AT2G26920, AT2G27270, AT2G27720, AT2G27775, AT2G27870, AT2G27940, AT2G27950, AT2G27980, AT2G28060, AT2G28085, AT2G28220, AT2G28280, AT2G28450, AT2G28507, AT2G28540, AT2G28680, AT2G28720, AT2G28810, AT2G28940, AT2G29000, AT2G29020, AT2G29030,
AT2G29150, AT2G29290, AT2G29340, AT2G29600, AT2G29654, AT2G30050, AT2G30120, AT2G30350, AT2G30480, AT2G30530, AT2G30660, AT2G30720, AT2G30740, AT2G31141, AT2G31440, AT2G32020, AT2G32150, AT2G32430, AT2G32710, AT2G32750, AT2G32870, AT2G33705, AT2G33710, AT2G33850, AT2G34020,
AT2G34357, AT2G34800, AT2G35070, AT2G35345, AT2G35585, AT2G35850, AT2G36090, AT2G36280, AT2G36325, AT2G36550, AT2G36770, AT2G36810, AT2G36950, AT2G36980, AT2G37050, AT2G37070, AT2G37160, AT2G37200, AT2G37290, AT2G37370, AT2G37478, AT2G37480, AT2G37700, AT2G38152, AT2G38823,
AT2G38950, AT2G39040, AT2G39210, AT2G39410, AT2G39490, AT2G39630, AT2G39710, AT2G39805, AT2G40070, AT2G40116, AT2G40240, AT2G40260, AT2G40280, AT2G40520, AT2G40630, AT2G40680, AT2G40980, AT2G40990, AT2G40995, AT2G41200, AT2G41233, AT2G41360, AT2G41380, AT2G41415, AT2G41451,
AT2G41475, AT2G41600, AT2G41640, AT2G41705, AT2G41730, AT2G41835, AT2G42310, AT2G42835, AT2G43120, AT2G43871, AT2G44120, AT2G44130, AT2G44430, AT2G44820, AT2G45260, AT2G45540, AT2G45870, AT2G46060, AT2G46140, AT2G46230, AT2G46360, AT2G46550, AT2G46910, AT2G46915, AT2G47410,
AT3G01300, AT3G01310, AT3G01322, AT3G01690, AT3G01760, AT3G01820, AT3G02120, AT3G02280, AT3G02290, AT3G02315, AT3G02555, AT3G02560, AT3G02790, AT3G02810, AT3G02880, AT3G03070, AT3G03130, AT3G03240, AT3G03400, AT3G03590, AT3G03700, AT3G03773, AT3G03776, AT3G04500, AT3G04715,
AT3G04780, AT3G05050, AT3G05070, AT3G05152, AT3G05155, AT3G05165, AT3G05280, AT3G05425, AT3G05460, AT3G05640, AT3G05830, AT3G05990, AT3G06170, AT3G06440, AT3G06600, AT3G06620, AT3G06980, AT3G07190, AT3G07620, AT3G07660, AT3G08490, AT3G08820, AT3G09032, AT3G09160, AT3G09410,
AT3G09450, AT3G09980, AT3G09990, AT3G10290, AT3G10350, AT3G10845, AT3G10910, AT3G10912, AT3G10915, AT3G10986, AT3G11100, AT3G11325, AT3G11600, AT3G11640, AT3G11690, AT3G11760, AT3G11830, AT3G12340, AT3G12760, AT3G12835, AT3G12910, AT3G12965, AT3G12970, AT3G13225, AT3G13226,
AT3G13227, AT3G13280, AT3G13370, AT3G13510, AT3G13660, AT3G13670, AT3G13930, AT3G13980, AT3G14172, AT3G14260, AT3G14360, AT3G14380, AT3G14395, AT3G14410, AT3G14580, AT3G14600, AT3G14870, AT3G14960, AT3G15080, AT3G15180, AT3G15220, AT3G15240, AT3G15260, AT3G15300, AT3G15600,
AT3G15604, AT3G15630, AT3G15760, AT3G15770, AT3G15940, AT3G15960, AT3G16175, AT3G16180, AT3G16210, AT3G16280, AT3G16330, AT3G16580, AT3G16670, AT3G16780, AT3G16880, AT3G16960, AT3G17090, AT3G17110, AT3G17130, AT3G17500, AT3G17570, AT3G18020, AT3G18060, AT3G18150, AT3G18530,
AT3G18560, AT3G18773, AT3G18777, AT3G18880, AT3G19330, AT3G19370, AT3G19410, AT3G19500, AT3G19910, AT3G19940, AT3G20010, AT3G20015, AT3G20640, AT3G20705, AT3G20760, AT3G20800, AT3G21320, AT3G21330, AT3G21380, AT3G21480, AT3G21680, AT3G21755, AT3G21937, AT3G21985, AT3G22022,
AT3G22057, AT3G22080, AT3G22160, AT3G22180, AT3G22183, AT3G22230, AT3G22250, AT3G22430, AT3G22436, AT3G23160, AT3G23245, AT3G23300, AT3G23310, AT3G23620, AT3G23700, AT3G23960, AT3G24040, AT3G24180, AT3G24190, AT3G24210, AT3G24506, AT3G24640, AT3G24690, AT3G24840, AT3G25080,
AT3G25160, AT3G25200, AT3G25233, AT3G25270, AT3G25400, AT3G25630, AT3G25660, AT3G25790, AT3G25810, AT3G25855, AT3G26040, AT3G26250, AT3G26340, AT3G26590, AT3G26605, AT3G26612, AT3G26775, AT3G27200, AT3G27210, AT3G27270, AT3G27630, AT3G27640, AT3G27800, AT3G27809, AT3G27965,
AT3G28010, AT3G28040, AT3G28155, AT3G28220, AT3G28260, AT3G28295, AT3G28420, AT3G28550, AT3G28620, AT3G28830, AT3G28923, AT3G28990, AT3G29075, AT3G29180, AT3G29620, AT3G29630, AT3G29634, AT3G29767, AT3G29774, AT3G29781, AT3G29830, AT3G30110, AT3G30120, AT3G30122, AT3G30170,
AT3G30187, AT3G30190, AT3G30214, AT3G30216, AT3G30230, AT3G30280, AT3G30370, AT3G30685, AT3G30712, AT3G30715, AT3G30755, AT3G30834, AT3G30841, AT3G30867, AT3G31360, AT3G31430, AT3G31940, AT3G31960, AT3G32040, AT3G32050, AT3G33058, AT3G33103, AT3G41768, AT3G42060, AT3G42120,
AT3G42148, AT3G42200, AT3G42230, AT3G42300, AT3G42656, AT3G42794, AT3G42796, AT3G42800, AT3G42900, AT3G43060, AT3G43220, AT3G43522, AT3G43828, AT3G43950, AT3G44005, AT3G44093, AT3G44262, AT3G44274, AT3G44330, AT3G44440, AT3G44450, AT3G44630, AT3G44770, AT3G44820, AT3G44970,
AT3G45220, AT3G45245, AT3G45260, AT3G45620, AT3G45630, AT3G45750, AT3G45755, AT3G45760, AT3G45800, AT3G46110, AT3G46240, AT3G46300, AT3G46400, AT3G46490, AT3G46630, AT3G46850, AT3G46875, AT3G46911, AT3G46960, AT3G47050, AT3G47070, AT3G47342, AT3G47610, AT3G47850, AT3G48180,
AT3G48185, AT3G48240, AT3G48450, AT3G48510, AT3G48570, AT3G48840, AT3G49200, AT3G49440, AT3G49560, AT3G49796, AT3G50030, AT3G50040, AT3G50120, AT3G50130, AT3G50230, AT3G50290, AT3G50320, AT3G50610, AT3G50620, AT3G50665, AT3G50764, AT3G50810, AT3G50850, AT3G50940, AT3G51057,
AT3G51325, AT3G51400, AT3G51750, AT3G52055, AT3G52490, AT3G52535, AT3G52800, AT3G52990, AT3G53235, AT3G53380, AT3G53560, AT3G53870, AT3G53960, AT3G53990, AT3G54100, AT3G54250, AT3G54290, AT3G54800, AT3G54910, AT3G54940, AT3G55180, AT3G55520, AT3G55672, AT3G55677, AT3G55870,
AT3G55890, AT3G56350, AT3G56360, AT3G57110, AT3G57120, AT3G57250, AT3G57440, AT3G57540, AT3G57590, AT3G57680, AT3G57800, AT3G57880, AT3G57890, AT3G57950, AT3G57958, AT3G58260, AT3G58580, AT3G58950, AT3G59000, AT3G59200, AT3G59415, AT3G59620, AT3G59850, AT3G60245, AT3G60700,
AT3G60710, AT3G60961, AT3G61198, AT3G61200, AT3G61390, AT3G61410, AT3G61721, AT3G61723, AT3G61825, AT3G61900, AT3G62050, AT3G62190, AT3G62260, AT3G62270, AT3G62336, AT3G62430, AT3G62650, AT3G62900, AT3G62960, AT3G62988, AT4G00124, AT4G00320, AT4G00390, AT4G00420, AT4G00695,
AT4G00755, AT4G00910, AT4G01000, AT4G01090, AT4G01290, AT4G01330, AT4G01355, AT4G01670, AT4G01730, AT4G01790, AT4G01860, AT4G01890, AT4G01925, AT4G02010, AT4G02170, AT4G02420, AT4G02465, AT4G02760, AT4G02940, AT4G03090, AT4G03380, AT4G03410, AT4G03420, AT4G03590, AT4G03876,
AT4G04150, AT4G04495, AT4G04580, AT4G04600, AT4G04601, AT4G04693, AT4G04750, AT4G04925, AT4G04980, AT4G05030, AT4G05170, AT4G05490, AT4G05575, AT4G05585, AT4G05590, AT4G06598, AT4G06614, AT4G06635, AT4G06646, AT4G06648, AT4G06652, AT4G06700, AT4G06750, AT4G07496, AT4G07510,
AT4G07580, AT4G07583, AT4G07945, AT4G08025, AT4G08032, AT4G08033, AT4G08115, AT4G08160, AT4G08170, AT4G08230, AT4G08280, AT4G08345, AT4G08360, AT4G08430, AT4G08530, AT4G08540, AT4G08555, AT4G08695, AT4G08790, AT4G08876, AT4G08967, AT4G09290, AT4G09440, AT4G09462, AT4G09760
